ZNF549 (zinc finger protein 549)
Homo sapiens, ChEA3 tissue library, other lower GI

Content: genes co-expressed with the factor in samples of this tissue

Co-expressed genes (300):
ARK2N, HYCC2, ZNF28, LRIG2, CREB1, BCLAF3, TMF1, CCSAP, RP11-1023L17.1, TAOK1, GPATCH2L, ROCK1, INO80D, ARIH1, PEX1, RP11-484L7.1, SMURF2, FAM149B1, WDR89, RBM12B, ZNF808, ZNF468, ZNF417, CSNK1A1, PUS7L,
EPB41L5, ANKRD6, NSD3, CTD-2331H12.8, TMOD3, ARHGAP42, TTBK2, RNF217, ZNF141, ZNF256, WRN, KANSL1L, PFN1P2, STXBP4, ALG10B, RP5-1021I20.4, VDAC1P8, ZNF140, DENND6A, ZNF525, DPY19L4, RCAN3, ZNF845, ZNF493, ZNF322,
SMG1P2, ZNF548, ZNF587B, ZNF780A, EIF2AK3, ORC3, ZNF761, SNX18P3, ANKEF1, XX-CR54.1, ZNF605, RP11-526A4.1, ANKRD20A19P, ZNF780B, TAF1, NUP107, LL22NC03-80A10.6, SHQ1, TMEM260, MOB1A, RPS6KB1, EPS15P1, TPTE2P2, RASGRP1, ZNF736,
KLRA1P, ZNF782, ZNF23, ZNF518A, IGFL4, IFT70A, PGGT1B, UHRF2, ALG1L2, ZNF816, MFAP3, PHF20L1, ADCY10P1, BMS1P22, GOLM2, CH17-64J14.4, DNAJB14, MOSMO, HNRNPU, GPR63, UBE3A, HTRA4, ZNF841, ANKRD18EP, OBI1,
ZNF564, ZBTB44, RIC1, MAP3K1, PAXBP1, PARP8, ATOSA, MTAP, PIAS2, RMDN2, ARHGAP11B, STXBP5, NPAP1, ZNF721, CTDSPL2, USP31, NAB1, FBXL13, RICTOR, ACBD3, ZNF484, CECR7, RP11-504P24.3, PLGLB1, ZNF254,
ZFP90, DPY19L2P2, RGPD6, ZNF675, PTEN, ZNF17, SYNJ2BP, ZNF441, LRRC37A16P, TSC22D2, ZNF699, RP11-815J4.6, L3MBTL1, MCM9, GNAI3, RAB11FIP2, DONSON, HEATR5A, HDX, ZNF12, RNF2, LDHAL6FP, ANGEL2, PLA2R1, TPTEP1,
ZNF137P, ALG10, METTL15, LCOR, DISC1, ZNF529, RP11-9J18.1, CTD-2554C21.2, CAPS2, CROCCP3, ZNF638, ZNF571, HDAC9, RP11-266K4.1, MAP4K5, TRPM7, RPRD1A, BEND3, ZNF211, EVI5, MRPL42, CC2D2B, SCAF11, SMAD1, HLA-L,
ATP5F1AP10, DHX57, STK31, ACVR2A, USP6NL, RAB40A, ZNF718, ZNF75D, ZBTB37, CTD-2245F17.3, CTD-2311M21.2, LCORL, ZNF702P, EFCAB13, RNF14, B4GALNT2, FBXW11, ERCC8, WDR7, SMAD2, ATAD2B, THUMPD3, G2E3, ZNF614, KTN1,
CHM, ZKSCAN7, AKR1B15, API5, RP11-453N18.1, RP11-255H23.2, IFT70B, ZMYM4, CTTNBP2NL, ZNF649, RP11-726G1.1, NFAT5, GNRHR, STX6, ZNF883, E2F5, ZNF805, ZNF772, TAF1A, CFL1P1, RMP64, ACVR2B, MIER3, SMG1P6, ZRANB1,
ZNF33A, PDK1, ZNF420, TESPA1, CHML, ZNF37A, HERC5, RP11-308D16.2, GUSBP1, USP37, SYT16, FAM47E, MKLN1, BRWD1, MORC3, SLC30A5, AGK, TPH2, EPB41L4A, RP11-271K11.5, C3orf38, GRPEL2, RLF, RBM15, ZNF260,
SCART1, SPAG9, ZNF280D, ZNF33B, PPP6R3, PHC3, COL19A1, ZNF107, HMBOX1, C21orf91, OR2C3, ZNF252P, CHD1, GGNBP1, ZNF267, N4BP2L2, DYNAP, ZSCAN20, ZNF813, CTD-2083E4.5, WHAMMP3, SNX14, TAF5L, ZNF891, RAB27B,
PCNX4, ARAP2, NPM1P37, CARINH, FBXO25, UBA6, ATP10D, RORA, ZDHHC20, CYLD, ZNF154, PGM3, C2orf69, MDM4, REST, ZNF197, ZNF615, KCTD18, AEBP2, ZNF41, SNX16, CASP8AP2, ZNF44, LRRC8B, SHLD2
